Sncg+ GABAergic Neuron 1 CL0000617
Homo sapiens, Enrichr library Azimuth Cell Types 2021

Set type: marker genes of a cell type
Resource: https://azimuth.hubmapconsortium.org/

Genes (10):
- CHRFAM7A (CHRNA7 (exons 5-10) and FAM7A (exons A-E) fusion)
- DSCAM (DS cell adhesion molecule)
- DYNAP (dynactin associated protein)
- HIF3A (hypoxia inducible factor 3 subunit alpha)
- LINC01539 (long independently transcribed non-coding RNA 1539)
- PDE7B (phosphodiesterase 7B)
- PROX1 (prospero homeobox 1)
- SNCG (synuclein gamma)
- SORCS1 (sortilin related VPS10 domain containing receptor 1)
- SP8 (Sp8 transcription factor)
